Interleukin-9 (IL9)
Therapeutic Target Database, clinical trial target

Gene: IL9
Synonyms: T-cell growth factor P40; P40 cytokine; IL-9; Cytokine P40
Class: Cytokine: interleukin
Function: Supports IL-2 independent and IL-4 independent growth of helper T-cells.

Drugs by highest clinical status
Phase 2: MEDI-528 (inhibitor); BNZ-1
